Transcription factor: ZNF286A (zinc finger protein 286A)
Species: Homo sapiens
Database: ChEA3 tissue library, urinary
Content: genes co-expressed with the factor in samples of this tissue

Co-expressed genes (300):
SRSF12 MSH6 MTF2 FZD3 RP11-382A20.3 SLF1 KNOP1 DDX52 HDAC2 CEP78 SUV39H2 KIAA1586 PRPF40A MIS12 G2E3 HNRNPR TEX10 ARL5B TDG KLHL23 CCDC138 ZSCAN12 CCDC77 KRR1 SRSF3
BLM RCN2 CHEK1 ZNF3 PRTG CENPV CHD1 HNRNPC ZNF195 NAA16 NONO RBBP4 EDRF1 CHRNA3 SART3 G3BP1 BCLAF1 METTL2A MATR3 TMPO FBXO5 LRCH2 CTDSPL2 EXOSC9 NKAPD1
PPP4R2 ACVR2B PGBD1 GDF11 SCML2 SRSF10 NAA15 DNAJC18 NASP CCDC117 CCNJ KIF3A RNF8 RAD1 CPAP DNA2 CDC5L COIL LARS1 GSTCD TRMT5 ZNF146 SIX1 ZNF260 DCP2
SMARCA5 ELP2 FANCM TAF11 LIG3 MIS18BP1 ZNF714 SMARCC1 HSF2 UTP6 TCERG1 TOP3A SNRNP48 CAVIN4 CEP57 EXOSC8 MTREX RRP15 RPAIN WDHD1 OTUD3 ZRANB3 TXNDC16 ZKSCAN2 CEP57L1
MSH2 SIKE1 PANK3 POLA1 PHF6 DHX57 ESCO2 DDX55 HOMER2 NAP1L1 TFAM VRK1 HBS1L ZFP30 BRIP1 RPAP3 CHRFAM7A FLVCR1 PLEKHA8 GTF3C3 TMEM237 ENAH ZBTB24 FAM204A ZNF280B
KIF11 XRCC5 GATC HMGXB4 NOL11 HELLS KDM1A PHAX ZGRF1 SYCP2L DCAF16 DDX46 CNOT10 USP28 HSDL1 ZBTB35 NUP155 SMC3 CPSF2 ORC2 XPO1 IGF2BP1 RFC1 PPAT SRSF7
SIX4 KIF15 GINS1 RAD51AP1 SRSF1 SUPT16H CECR2 RIOK2 SFPQ NOC3L ZNF74 MCM3 OSGEP ZNF92 QRSL1 CDC7 FANCD2 WDR76 ZNF567 RPP30 ANAPC7 MCM10 RFC3 RSL1D1 NVL
TGIF2 SUMO2 MPHOSPH9 PSMC6 DPY19L3 ZNF594 MAD2L1 LRRC9 TMSB15B CCDC43 WDR33 DDX20 WNK3 GPR63 TEFM SMC2 CLSPN WTAP CNTNAP2 AMD1 ROBO1 TOP2A POLE2 TTK TADA2A
SASS6 HEATR6 CCDC88A NAA35 N4BP2 AKIRIN1 PIBF1 CCNT1 SPAST BARD1 RIOK1 KIF20B NGDN UBA2 USP37 ARID3B SH3GL3 CHML NAA25 GNL2 PARPBP TIPIN TDP1 E2F5 SMARCAD1
NUP133 TEX15 WDR12 RBMX SGTB SKP2 IREB2 ZIK1 TUBB2B ARHGAP19 TRIM37 STMN1 ZNF24 DIS3L MCM8 CCDC59 LIN28B BRD7 CADM1 CHD1L HACD3 PRP4K CCP110 NUDCD2 EXOSC2
TRA2B CEP97 NUSAP1 PPM1E ZNF326 CBX2 XPO5 ZMYM1 ZKSCAN5 TTF1 TUBD1 HAUS1 SYAP1 RBM26 MTNAP1 ANKRD26 ZNF738 ZBTB39 PRPSAP2 RPF2 PCGF6 MAP3K7 PSIP1 SMU1 DPYSL5
RABEP1 USP1 ZNF569 BEND3 RBM12 TUT4 SF3B3 SMAD9 SRBD1 CDC23 RNGTT TTF2 AQR DHX9 IGDCC3 SGO1 ZC3H14 MTBP TSR1 CRIPTOP7 HSPA14 DDX18 RPRD1A ZNF678 FANCI
